Organism: Macaca mulatta
Source: Gene Ontology annotations
Aspect: biological process
Further genes annotated only to more specific terms: 1400
Evidence codes: IBA biological aspect of ancestor; IEA electronic annotation; ISS sequence or structural similarity

Genes annotated directly (3):
- HMGA2 (high mobility group AT-hook 2): involved in, IBA; IEA; ISS
- MYC: involved in, IEA; ISS
- PPARG (peroxisome proliferator activated receptor gamma): involved in, IEA; ISS

Genes annotated directly: involved in, IEA (1153):
ZNF441, THAP1, IRF1, ZNF766, GATA2, ZFHX4, F6VBF0, ZNF394, AGO2, AHR, TSG101, NR2C2, TLX1, ZNF546, RBBP7, MSL3, BARX1, BHLHE41, RELA, LEUTX, DRGX, ZNF689, RCOR3, LOC100429508, VGLL3,
ZNF175, LOC713879, ZNF77, SOX13, ATOH8, LOC106995824, ATF2, DMRT1, ARX, NR3C2, MSX2, ZFP28, HMX1, CDX4, PITX2, ZNF213, LOC106994494, EN1, LOC709981, ZNF773, ZNF14, ZNF607, KLF1, AR, E2F2,
TLE6, HBP1, ZFP57, HDAC10, ZNF662, NFYC, ZNF326, LOC720024, HLF, GASK1A, PAX3, ZNF793, TBX19, ZNF470, ZNF879, FOXF1, MEF2D, FOXP3, TLE2, NKX2-2, ATF7, EN2, LOC114672301, EMSY, THAP10,
ARID1B, RXRB, NFKB2, FOXC1, ZNF841, MIER2, ZSCAN32, HHEX, NPAS3, ZNF446, MEOX1, NRL, MEIS1, CREB1, SMAD3, IRX2, TFDP2, EVX1, CREB5, NOTCH1, ZNF585B, ZNF426, IRF9, ELF1, PAX9,
ZNF615, ZNF875, MED15, ZNF334, POU2AF3, CDC5L, ZNF846, ZNF180, F6YI58, GATA1, LOC720207, NCOA2, NFYB, SOX3, HOXA7, CREB3L2, IGSF1, GSX1, MTA2, LOC100423287, HLX, HOXA2, FOXO3, SMAD7, YEATS4,
CDCA7L, A0A5F8AK28, ZNF234, NR2F6, TADA2A, ZNF552, A0A1D5QGN1, EGR3, LYL1, ZNF264, NKX6-1, INSM1, ZNF709, RUNX1T1, ZMYND8, CITED1, LOC714689, ZNF19, FOXE3, A0A5F7ZBN3, ZNF37A, ZNF606, MAFG, ZNF383, LOC709149,
BHLHE40, A0A5F8AK74, TFE3, LRIF1, ATF3, ZKSCAN5, GLI1, ZNF878, FOXJ2, ASXL1, DMRTC1B, TBP, EBF2, PDX1, EMX1, TAF1D, ELF4, ZKSCAN1, HOXA5, RCOR2, ZKSCAN4, BMAL2, SPIB, ZNF595, ERN2,
ETV6, FOXB1, MYF5, ZNF181, ERC1, ARID5A, BRPF1, KHSRP, HOXC13, ZNF658, ZNF485, TADA3, HES2, GATAD1, ZNF671, ZNF565, RNF40, HOXB6, FOXK2, ZFX, PBX3, PPP1R13L, NFAT5, NEUROD1, HOXC6,
MTA3, PHOX2B, ATF6B, ESRRA, KAT2B, ETS1, TGFBR1, ELK4, FEV, ZNF415, MYBL2, ZNF529, ATOH7, TP53BP1, GATA5, ZNF250, TERF2, LOC711606, ZNF26, ZBTB7A, LOC698459, ZNF670, ZGLP1, SAP25, STAT2,
POU3F2, ZFHX2, SMARCC2, EPAS1, NR4A1, ZNF197, GTF2E2, KAT6A, TBX4, MED31, POGK, ZNF445, ZNF510, CBFA2T3, ZNF184, FOXP2, KMT2B, GCM1, ZNF18, ZNF461, SPDEF, ARID4B, FUBP1, LOC710897, SHOX2,
FOSB, ZFP30, ZZZ3, TP63, IKZF4, NCOR2, ZNF256, ZFP69B, FOXA1, PML, NIF3L1, ZNF555, ENG, ZNF283, ALX1, ZNF517, FOXR2, NKX2-3, A0A5F7ZXV8, ABT1, LOC106993074, ELF5, CEBPA, LOC716072, NR2F1,
ZNF835, HOXB1, SLC2A4RG, NR2F2, POU6F2, ZNF496, KAT6B, PAX1, ALX4, NFE2L1, SOHLH2, CDX2, ASXL3, HOXC10, E2F4, LHX6, RFX7, SP1, LHX5, ZNF268, CUX2, ASXL2, FOXI3, ZNF226, LOC709314,
GATAD2A, ZNF8, LOC710661, OTX1, MSC, IKZF3, ZNF490, ZNF630, TRERF1, NR5A1, PGR, PHF20L1, NR4A3, ISL2, DVL1, ARID5B, TEAD3, ACVR1B, NR4A2, ATF6, SERTAD3, ZFP90, ZNF92, PKNOX2, ZBED1,
TFAP2B, ERFL, POU2F2, THRB, MYRFL, GBX1, DMBX1, KAT8, HNF4A, IRF3, KMT2C, KRABD4, NR2C1, ETV1, MORF4L2, ZNF473, HOXA11, POU4F1, SMARCC1, LRRFIP2, A0A5F8AHF5, PDE8A, PASD1, RARG, ZNF229,
MORF4L1, PRKCQ, ZNF432, E2F7, LBX1, HOXD9, KDM4D, ZNF227, ARID3C, ZNF829, ZNF177, RORB, SCMH1, FOXI1, MEF2C, EP300, ZNF777, HES4, RECQL5, TERF2IP, HOXC9, FOXE1, JARID2, ZNF573, ZNF316,
FOSL1, LOC106995434, TAF1C, SMAD4, ZNF583, STAT5A, ZNF699, HIVEP3, TEAD2, ZNF84, LOC721315, SMAD6, LOC106995770, ZNF382, ZNF836, PRRX1, ZNF224, POU3F3, CEBPB, NFIC, GTF2IRD1, SMAD1, TGIF1, IRX4, ZNF568,
MYRF, ZNF274, SFMBT2, ZNF789, EDF1, GATA4, LOC713528, NFATC3, IRF6, ZNF302, YEATS2, NFIB, TAF4, CHEK2, ZNF556, AHRR, ZNF286A, ZNF544, LOC701129, PHB1, ZNF160, ZNF75D, MAFA, NOTCH4, FOXR1,
FOXD1, IRF5, PEG3, RAX2, LOC714188, MYT1, SMARCA2, DMRTC2, ZNF2, LRRIQ1, RFX2, CBFB, ZNF782, ARID3B, PKNOX1, NOTCH2, GCM2, MYCL, LOC694388, HOXB7, HOXD4, ZNF551, L3MBTL2, ZNF621, HEY1,
SNAPC4, ZNF776, TBX5, ZFP14, USP13, EBF3, FOXO6, KDM4C, DNAJC2, BATF3, PRRX2, ZNF619, IRX6, NR6A1, UEVLD, EWSR1, SRF, ZFP37, HSF5, ZKSCAN3, ZNF425, LOC711566, ZNF12, BATF, CDCA7,
SP3, ZNF678, EVX2, ZNF311, HOXC5, ATF4, HP1BP3, WT1, VGLL4, ZNF549, RFX4, LOC708657, HSFX3, HOXD10, MIER3, BSX, JDP2, ZNF169, ETV2, CREB3L1, ARID1A, SUFU, KMT2A, SAP130, RXRA,
RNF6, STAT5B, NKX3-1, SIM2, ZNF852, LOC714265, TAF4B, VAX1, TRIP4, DLX4, RB1, HOXA3, ZNF10, SIX1, NFATC2, ZNF627, LHX9, NPAS2, NFKB1, ZNF772, L3MBTL3, SIX5, GLI3, MAFB, NXPE3,
ZNF317, TBR1, IKZF2, CITED4, NFATC4, ZNF189, HOXD3, NFE2L2, LOC695938, MBIP, HOXA10, LOC717030, ZNF205, ZNF560, ATF5, LOC711652, TBX1, PAX7, ERF, OTX2, MYBBP1A, POU2F1, LOC700344, RUNX1, ZNF589,
HEYL, ZNF480, HMX3, BMAL1, L3MBTL1, AIRE, ZNF354C, ZIM3, ZNF343, NR2E1, DVL2, ZNF655, CNOT3, E2F5, IRX3, BACH1, RBAK, ZFY, ZNF688, ZNF669, ZNF107, ZFP82, CRX, JADE1, BATF2,
TBX3, LOC722722, ZNF17, FOXJ3, LOC106992362, NANOG, RXRG, MEOX2, ZNF71, SIN3B, MEAF6, LBH, VENTX, ZNF527, ETV4, GBX2, ELOA, SBNO2, ZNF584, ZNF557, NKX2-4, PROP1, KLF7, DLX5, ZNF252,
HOXD1, FOXB2, IRX1, SMARCA5, CREBBP, BARX2, KAT2A, ZNF703, MNX1, NFE2, DPRX, ST18, ATXN1, LOC100429350, ZNF483, ZNF30, FOXI2, NFX1, ERG, MAFF, ZNF287, HMX2, RFX1, AURKC, VGLL2,
PPARGC1B, L3MBTL4, HIF3A, DHRS12, SUB1, DMRTB1, ISL1, TBX2, CLOCK, ZNF665, INSR, SPTY2D1, VAX2, ZNF547, E2F1, ARNT2, MYOG, POU6F1, ETS2, RORA, MESP2, CREB3L3, LOC720388, RNF20, ZNF500,
NPAS1, RELB, ZNF550, ZNF616, BPTF, MBTD1, LIN52, MGA, GSX2, TFEC, ZNF397, LOC720236, FLI1, PWP1, TAF1B, ZNF225, ZNF347, SIX2, ZNF649, TBX21, LOC720251, NR1H3, SOX17, ZNF571, RUNX2,
SCML2, RERE, HSF2, CAMTA1, NEUROD2, ZNF706, GSC, TFAP2C, PBX1, CDX1, MN1, SAP30BP, F7FBW6, ZNF791, CUX1, TGIF2LX, PPARD, HOXC4, SIN3A, ZNF684, MYSM1, ESRRB, PPARGC1A, TLE1, KDM1A,
TCIM, GTF2H3, ZNF233, LOC701034, ZNF267, JUNB, HOXB5, ZNF211, SOX2, SPIC, POU2AF1, ARID4A, CREBZF, CITED2, CNOT2, HOXB9, LOC709083, SMARCA4, ESRRG, ZNF23, ZNF677, FOXQ1, LOC720434, FOXP4, HOXC12,
HOXA9, EBF4, NR3C1, LOC697042, RFX8, SFMBT1, SOX21, RUNX3, TFAP2A, TEF, A0A5F7ZAM7, HIF1A, NR1D2, FOXD2, MIDEAS, SIM1, ZKSCAN2, EMX2, RFX5, ZNF79, DLX3, IKZF1, ZNF548, HNRNPK, PBX4,
NCOA1, LOC693860, ZNF436, LHX1, RBM15B, TBX18, REL, NCOR1, LOC713783, ITSN2, NEUROD4, ZNF202, ZNF235, HOXD13, ZFP69, TLX3, ZNF214, ZNF136, TBX6, MYT1L, SUPT4H1, SRY, IRF2, HNF4G, ZNF124,
ZNF154, LOC114674074, ZNF354B, SOHLH1, DLX6, ALX3, ESR2, ZNF567, HOXB8, ZNF3, PROX1, FOXS1, HOXB2, NFATC1, VSX2, TFAP2E, MTA1, TBX10, LHX4, FOXA2, ZNF135, PITX3, DLX1, IRF7, IRF4,
NKX2-1, PAX6, BARHL1, E2F3, ZNF569, LOC114674875, HOXB13, ZNF350, ZNF614, TP73, ARID2, FOXH1, HOXD8, NLK, ITGB3BP, HSF4, LOC698907, LOC704549, TBX15, LOC100430953, SMAD9, GTF2E1, ZFP92, CREBRF, LOC713973,
WDR43, HIRA, NKX1-2, LMX1A, ZNF713, NR1I2, LRRFIP1, PAX5, SETD7, EBF1, LOC717304, FOXG1, NCOA3, CEBPE, HIVEP1, ZNF599, G7MFN1, ZNF530, NOTCH3, GATA3, PROX2, EOMES, ZNF559, LOC693611, NFYA,
ISX, ZNF157, IFNK, LOC709052, MRGBP, KAT5, NFIA, HOXA6, CREM, HOXC11, NEUROD6, CELSR2, NKX2-5, ZNF354A, FOXD3, HELT, TP53, CBFA2T2, ETV7, RNF14, ANHX, LOC695478, ZNF41, OLIG2, A0A5F8A5A0,
ZNF263, ARID3A, INO80, RARA, ZNF132, ATXN1L, NKX1-1, ACVRL1, NKX6-2, PPIE, ZNF613, HINT1, ING2, STAT6, ETV5, ZNF674, GATAD2B, LOC694533, NKX2-8, LOC100425088, POU3F1, ZSCAN22, HOXA4, XBP1, RHOXF1,
BMP2, BACH2, HSF1, MEIS2, ZNF594, LHX8, ELF3, ARNT, ACVR2B, ATF1, LHX3, CEBPD, ZSCAN25, RORC, ZNF81, STAT1, LOC719571, ZNF558, MKX, HOXB4, FOS, GTF2I, FOXJ1, ZNF337, HES6,
LOC106995433, NFIX, E2F6, ZNF582, FOXL2, CAMTA2, NFE2L3, HOXD11, MYCN, TLX2, DMRTA2, TFEB, STAT4, OGG1, ZNF605, ZNF577, ZNF778, TEAD1, PAX2, ZNF182, TLE3, ZNF554, NKX2-6, LOC702793, LHX2,
TBX22, NKX3-2, TERF1, PHOX2A, NR1H4, CEBPG, RAX, LOC709251, ETV3L, NR1D1, PDE8B, ZNF597, FOXC2, TULP3, HES5, TLE7, F7HFM6, ZNF254, ZSCAN12, MIER1, RHOXF2, LOC709453, ZKSCAN8, ZNF880, POU2AF2,
NR2E3, EFEMP1, ZNF333, FOXK1, HINFP, DUXB, ZNF790, GABPA, LOC721747, DBP, HOXA1, ZNF416, ZNF300, ZNF563, NR1I3, ZNF667, LOC698090, A0A1D5QI20, ZSCAN21, PATZ1, ZKSCAN7, ZNF707, EHF, JUND, SMAD5,
KDM4B, RARB, PAX4, CXXC1, ABCG4, E2F8, NR1H2, TBXT, ZNF7, LOC720058, NELFE, HES1, LOC706619, RFX6, TFDP3, DDIT3, PAX8, VGLL1, ZNF33B, TGFBRAP1, GON4L, MYF6, DMTF1, LOC106994839, LMX1B,
PTF1A, RBPJL, FOXO4, SOX4, LOC100425712, ZNF74, POU3F4, ZNF528, LOC715936, TAF1A, ELK1, ZNF304, MYBL1, MEIS3, DBX2, SPEN, MLLT6, MYB, ZNF34, VDR, FOXA3, ZFHX3, ZNF792, ZNF541, NR5A2,
CREB3, ESX1, WDR5, MYOD1, ZNF215, HESX1, POU4F2, ZNF44, PPARA, ZNF133, FZD7, TRPS1, FOXF2, MAFK, FOXN1, A0A5F7ZGY6, IRF8, AGGF1, GSC2, BORCS8, DMRT2, SIX4, LOC114675589, HOXC8, FOXP1,
SPI1, DLX2, PBX2, ZNF471, PRDM9, ZNF484, PITX1, GATA6, LOC719262, KDM4A, HES7, ZNF566, SGF29, OTP, TCF21, ZNF620, JUN, ETV3, ZNF24, ZNF891, TAF15, TFAP2D, ZNF564, TFDP1, BARHL2,
POU1F1, ZNF285, HOXD12, LOC100424957, TBX20, DMRTA1, LOC719951, RFX3, RBM15, F7HNX0, RBPJ, CASZ1, MEF2A, ZNF35, ESR1, ELF2, POU5F1, ZNF786, MSX1, SMAD2, ZNF540, KAT7, HOXA13, HEY2, DBX1,
IRX5, ZIK1, ZNF711, LOC693665, FOSL2, ZNF420, LOC698860, ELK3, RCOR1, LOC711376, ZFP1, ZNF75A, CREB3L4, ZNF823, ZNF862, FOXO1, ZNF398, MITF, CIITA, MAF, SETD2, THRA, A0A5F8AA05, POU2F3, TGIF2,
STAT3, ZNF596, TRIM72

Genes annotated directly: involved in, IBA; IEA (45):
- A0A5F7ZCU8
- A0A5F8AIU9
- A0A5F8AIY3
- A0A5F8ALM3
- A0A5F8ARM9
- A0A5F8AUF4
- ASCC2 (activating signal cointegrator 1 complex subunit 2)
- ATP1B4 (ATPase Na+/K+ transporting family member beta 4)
- BRDT (bromodomain testis associated)
- CCAR1 (cell division cycle and apoptosis regulator 1)
- F7H856
- FOXN2 (forkhead box N2)
- FOXN4 (forkhead box N4)
- HCFC1 (host cell factor C1)
- ING4 (inhibitor of growth family member 4)
- ING5 (inhibitor of growth family member 5)
- LOC100424371
- LOC106994856 (uncharacterized LOC106994856)
- LOC106995568 (uncharacterized LOC106995568)
- LOC708683
- NFIL3 (nuclear factor, interleukin 3 regulated)
- NFXL1
- NSD3 (nuclear receptor binding SET domain protein 3)
- PERM1 (PPARGC1 and ESRR induced regulator, muscle 1)
- RPS6KA4 (ribosomal protein S6 kinase A4)
- SBNO1 (strawberry notch homolog 1)
- SCRT1 (scratch family transcriptional repressor 1)
- TAF5L (TATA-box binding protein associated factor 5 like)
- TCFL5
- VHL (von Hippel-Lindau tumor suppressor)
- VSX1 (visual system homeobox 1)
- ZBTB38 (zinc finger and BTB domain containing 38)
- ZBTB4 (zinc finger and BTB domain containing 4)
- ZNF140 (zinc finger protein 140)
- ZNF195 (zinc finger protein 195)
- ZNF212 (zinc finger protein 212)
- ZNF217 (zinc finger protein 217)
- ZNF219 (zinc finger protein 219)
- ZNF221 (zinc finger protein 221)
- ZNF345 (zinc finger protein 345)
- ZNF460 (zinc finger protein 460)
- ZNF487 (zinc finger protein 487)
- ZNF543 (zinc finger protein 543)
- ZNF641 (zinc finger protein 641)
- ZNF682 (zinc finger protein 682)

Genes annotated directly: involved in, IEA; IBA (26):
- RPS6KA5 (ribosomal protein S6 kinase A5)
- ZNF680 (zinc finger protein 680)
- KDM5D (lysine demethylase 5D)
- YY1AP1 (YY1 associated protein 1)
- LOC693803 (uncharacterized LOC693803)
- HMGA1 (high mobility group AT-hook 1)
- ZNF114 (zinc finger protein 114)
- AEBP1 (AE binding protein 1)
- FOXM1 (forkhead box M1)
- ZNF331 (zinc finger protein 331)
- CREBL2 (cAMP responsive element binding protein like 2)
- ZNF514 (zinc finger protein 514)
- ZNF248 (zinc finger protein 248)
- TAF6L (TATA-box binding protein associated factor 6 like)
- CCAR2 (cell cycle and apoptosis regulator 2)
- FOXN3 (forkhead box N3)
- UTP4 (UTP4 small subunit processome component)
- RSF1 (remodeling and spacing factor 1)
- MYCBP (MYC binding protein)
- LOC100429607 (zinc finger protein 506)
- NAB2 (NGFI-A binding protein 2)
- NSD1 (nuclear receptor binding SET domain protein 1)
- KDM5B (lysine demethylase 5B)
- NAB1 (NGFI-A binding protein 1)
- KDM5C (lysine demethylase 5C)
- KDM5A (lysine demethylase 5A)

Genes annotated directly: involved in, IBA (100):
- ZNF280C (zinc finger protein 280C)
- SETBP1 (SET binding protein 1)
- RBBP4 (RB binding protein 4, chromatin remodeling factor)
- ZNF513 (zinc finger protein 513)
- ZNF335 (zinc finger protein 335)
- SNAI3 (snail family transcriptional repressor 3)
- ZNF143 (zinc finger protein 143)
- NONO (non-POU domain containing octamer binding)
- GZF1 (GDNF inducible zinc finger protein 1)
- MZF1 (myeloid zinc finger 1)
- PRDM8 (PR/SET domain 8)
- ZNF827 (zinc finger protein 827)
- TRRAP
- TESMIN (testis expressed metallothionein like protein)
- LOC114669758
- AFF1
- CARM1 (coactivator associated arginine methyltransferase 1)
- SAP30L (SAP30 like)
- SPIN3 (spindlin family member 3)
- ACTR5 (actin related protein 5)
- A0A5F8APR5
- PRMT2 (protein arginine methyltransferase 2)
- ZUP1 (zinc finger containing ubiquitin peptidase 1)
- APBB1 (amyloid beta precursor protein binding family B member 1)
- ZNF502 (zinc finger protein 502)
- SETD5 (SET domain containing 5)
- RYBP (RING1 and YY1 binding protein)
- F6VZR6
- SAP30 (Sin3A associated protein 30)
- ACTRT1 (actin related protein T1)
- ZNF507 (zinc finger protein 507)
- ZNF280D (zinc finger protein 280D)
- BRD3 (bromodomain containing 3)
- ZNF76 (zinc finger protein 76)
- NSD2 (nuclear receptor binding SET domain protein 2)
- PRMT1 (protein arginine methyltransferase 1)
- BRD2 (bromodomain containing 2)
- MLF2 (myeloid leukemia factor 2)
- PRMT7 (protein arginine methyltransferase 7)
- ZNF646 (zinc finger protein 646)
- ZNF664 (zinc finger protein 664)
- THAP7 (THAP domain containing 7)
- SCRT2 (scratch family transcriptional repressor 2)
- ZNF408 (zinc finger protein 408)
- ASCC1 (activating signal cointegrator 1 complex subunit 1)
- ZBTB11 (zinc finger and BTB domain containing 11)
- SNAI2 (snail family transcriptional repressor 2)
- PRMT3 (protein arginine methyltransferase 3)
- DPF1 (double PHD fingers 1)
- PRMT5 (protein arginine methyltransferase 5)
- ZNF341 (zinc finger protein 341)
- AFF2
- ASH1L (ASH1 like histone lysine methyltransferase)
- BNC2 (basonuclin zinc finger protein 2)
- ZNF516 (zinc finger protein 516)
- DAXX (death domain associated protein)
- BRD4 (bromodomain containing 4)
- WWC2 (WW and C2 domain containing 2)
- KMT2E (lysine methyltransferase 2E (inactive))
- LOC705611
- ZFAT (zinc finger and AT-hook domain containing)
- MLF1 (myeloid leukemia factor 1)
- HCFC2 (host cell factor C2)
- A0A5F8A1N8
- ATF7IP2
- ATF7IP
- APBB2 (amyloid beta precursor protein binding family B member 2)
- ZFP64 (ZFP64 zinc finger protein)
- ZNF280B (zinc finger protein 280B)
- SPIN4 (spindlin family member 4)
- ACTR8 (actin related protein 8)
- A0A1D5RB22
- ZNF407 (zinc finger protein 407)
- BAZ1A (bromodomain adjacent to zinc finger domain 1A)
- LOC697938 (histone-binding protein RBBP4)
- GPBP1 (GC-rich promoter binding protein 1)
- WWC3 (WWC family member 3)
- PBXIP1 (PBX homeobox interacting protein 1)
- PRMT8 (protein arginine methyltransferase 8)
- GPBP1L1 (GC-rich promoter binding protein 1 like 1)
- PRMT6 (protein arginine methyltransferase 6)
- APBB3 (amyloid beta precursor protein binding family B member 3)
- SPIN1 (spindlin 1)
- ZNF280A (zinc finger protein 280A)
- AFF4
- POGZ (pogo transposable element derived with ZNF domain)
- ZNF462 (zinc finger protein 462)
- AFF3
- WWC1 (WW and C2 domain containing 1)
- BRCA2 (BRCA2 DNA repair associated)
- ZNF322 (zinc finger protein 322)
- CTCF (CCCTC-binding factor)
- DEK (DEK proto-oncogene)
- PSPC1 (paraspeckle component 1)
- A0A5F8ASQ7
- SFPQ (splicing factor proline and glutamine rich)
- F6SH32
- SNAI1 (snail family transcriptional repressor 1)
- PRMT9 (protein arginine methyltransferase 9)
- ZNF536 (zinc finger protein 536)

GO term: regulation of DNA-templated transcription
Any process that modulates the frequency, rate or extent of cellular DNA-templated transcription.
Identifier: GO:0006355
Synonyms: regulation of cellular transcription, DNA-dependent; regulation of transcription, DNA-dependent; regulation of transcription, DNA-templated
Parent terms: is a regulation of gene expression; is a regulation of RNA biosynthetic process
Regulates: regulates DNA-templated transcription
Child terms with annotated genes: regulation of transcription by galactose (1); regulation of transcription by RNA polymerase I (33); regulation of transcription by RNA polymerase II (2140); regulation of transcription by RNA polymerase III (24); regulation of DNA-templated transcription elongation (66); negative regulation of DNA-templated transcription (1002); positive regulation of DNA-templated transcription (1229); carbon catabolite regulation of transcription (1); regulation of transcription by glucose (3); regulation of lncRNA transcription (3); regulation of miRNA transcription (62); regulation of mitochondrial transcription (9); regulation of DNA-templated transcription initiation (55)
